Organism: Xenopus laevis
Source: Gene Ontology annotations
Aspect: cellular component
Evidence codes: ISS sequence or structural similarity

Genes annotated directly (1):
- flrt3.S (fibronectin leucine rich transmembrane protein 3 S homeolog): located in, ISS

GO term: axonal growth cone
The migrating motile tip of a growing nerve cell axon.
Identifier: GO:0044295
Synonyms: axon growth cone
Parent terms: is a growth cone
